Organism: Homo sapiens
Source: Human Reference Atlas ASCT+B tables
Organ: lung

Gene markers (8):
CD3E, CD53, CORO1A, IL7R, KLRB1, KLRG1, PRF1, PTPRC

Protein markers (2):
CD3E PTPRC

Cell type: mucosal invariant T cell, lung
Located in: immune system of respiratory tract
